Phenotype: abnormal mesocardium morphology
Species: Mus musculus
Database: Mouse Genome Informatics, Mammalian Phenotype annotations of single-gene genotypes
Description: any structural anomaly of the layer of splanchnic mesoderm supporting the embryonic heart in the pericardial cavity; mesocardium normally regresses before birth
Identifier: MP:0010547
Parent terms: is a abnormal heart development
Child terms with annotated genes: abnormal dorsal mesocardium morphology (1)

Genes whose perturbation gives this phenotype (1):
- Ptk2 (PTK2 protein tyrosine kinase 2): Ptk2<tm1Imeg>/Ptk2<tm1Imeg> PMID:7566154

Further genes annotated to more specific terms (1):
- Pdgfra (platelet derived growth factor receptor, alpha polypeptide)
